Organism: Homo sapiens
Source: Rat Genome Database disease ontology annotations
Evidence codes: EXP inferred from experiment; IAGP association of genotype and phenotype; ISS sequence or structural similarity

Genes annotated directly (1):
- LDB3 (LIM domain binding 3): EXP from CTD; IAGP from ClinVar; IAGP from OMIM; 12 more

Disease: dilated cardiomyopathy 1C
A dilated cardiomyopathy that has material basis in mutation in the LDB3 gene on chromosome 10q23.2.
Identifier: DOID:0110423
Synonyms: CMD1C; CMDC1; dilated cardiomyopathy 1C with or without left ventricular noncompaction
Parent terms: is a autosomal dominant disease; is a dilated cardiomyopathy
